GO term: trans-1,2-dihydrobenzene-1,2-diol dehydrogenase activity
Species: Drosophila melanogaster
Database: Gene Ontology annotations
Description: Catalysis of the reaction: NADP+ + trans-1,2-dihydrobenzene-1,2-diol = NADPH + catechol.
Identifier: GO:0047115
Parent terms: is a oxidoreductase activity, acting on the CH-CH group of donors, NAD or NADP as acceptor
Aspect: molecular function
Evidence codes: IEA electronic annotation

Genes annotated directly (3):
- CG3609 (uncharacterized protein): enables, IEA
- CG3597 (uncharacterized protein): enables, IEA
- CG13280 (uncharacterized protein): enables, IEA
